Relations of Homo sapiens CYBB in MSigDB transcription factor motif sets, through Pathway Commons

CYBB has its expression controlled by HOXA4; IRF1.